# imaginal disc-derived male genitalia morphogenesis

Organism: Drosophila melanogaster
Source: Gene Ontology annotations
Aspect: biological process
Evidence codes: IEA electronic annotation; IGI genetic interaction; IMP mutant phenotype

The process in which the anatomical structures of male genitalia are generated and organized from the genital imaginal disc.

Genes annotated directly (18):
- otk (off-track): involved in, IGI with otk2 PMID:25010066
- Uvrag (UV-resistance associated gene): involved in, IMP PMID:21729695
- Fas2 (Fasciclin 2): involved in, IMP PMID:12702654
- scaf (scarface): involved in, IGI with puc PMID:20530545; IMP PMID:20530545
- mys (myospheroid): involved in, IMP PMID:20152825
- tnc (tenectin): involved in, IMP PMID:20152825
- Rab5 (Rab5): involved in, IMP PMID:21729695
- Myo61F (Myosin 61F): involved in, IMP PMID:22491943; IEA
- hep (hemipterous): involved in, IMP PMID:20530545
- rpr (reaper): involved in, IMP PMID:21389055
- bsk (basket): involved in, IMP PMID:21389055
- puc (puckered): involved in, IGI with scaf PMID:20530545; IMP PMID:20530545
- otk2 (off-track2): involved in, IGI with otk PMID:25010066
- N (Notch): involved in, IMP PMID:21729695
- slpr (slipper): involved in, IMP PMID:16888342
- Myo31DF (Myosin 31DF): involved in, IMP PMID:20832313; IMP PMID:22491943; IEA
- Pvr (PDGF- and VEGF-receptor related): involved in, IMP PMID:21389055
- Vps25 (Vacuolar protein sorting 25): involved in, IMP PMID:21729695

Identifier: GO:0048803
Parent terms: is a imaginal disc-derived genitalia morphogenesis; is a male genitalia morphogenesis; part of imaginal disc-derived male genitalia development
